Disease: juvenile myelomonocytic leukemia
Species: Mus musculus
Database: Alliance of Genome Resources disease annotations
Description: A myelodysplastic/myeloproliferative neoplasm that is characterized by the uncontrolled growth of monocytes.
Identifier: DOID:0050458
Synonyms: JMML; juvenile chronic myelogenous leukemia; juvenile myelomonocytic leukemias
Parent terms: is a myelodysplastic/myeloproliferative neoplasm; is a myeloid leukemia
Evidence codes: IEA electronic annotation; TAS traceable author statement

Associated genes (10):
- Jak3 (Janus kinase 3): implicated via orthology, IEA based on JAK3 (Hsa)
- Nf1 (neurofibromin 1): implicated, TAS (Nf1<tm1Par>) PMID:14982883 | implicated via orthology, IEA based on NF1 (Hsa)
- Cbl (Cbl proto-oncogene): implicated via orthology, IEA based on CBL (Hsa)
- Akap12 (A kinase anchor protein 12): implicated via orthology, IEA based on AKAP12 (Hsa)
- Flt3 (FMS-like tyrosine kinase 3): implicated, TAS (Flt3<tm1Dgg>) PMID:17936561
- Kras (Kras proto-oncogene, GTPase): implicated, TAS (Kras<tm4Tyj>) PMID:14966562; TAS (Kras<tm4Tyj>) PMID:16720837; TAS (Kras<tm4Tyj>) PMID:14699048
- Ptpn6 (protein tyrosine phosphatase, non-receptor type 6): implicated via orthology, IEA based on csw (Dme)
- Csf2 (colony stimulating factor 2 (granulocyte-macrophage)): implicated via orthology, IEA based on CSF2 (Hsa)
- Arhgap26 (Rho GTPase activating protein 26): implicated via orthology, IEA based on ARHGAP26 (Hsa)
- Ptpn11 (protein tyrosine phosphatase, non-receptor type 11): implicated via orthology, IEA based on PTPN11 (Hsa), csw (Dme) | implicated, TAS (Ptpn11<tm6Bgn>) PMID:19179468
